GO term: mRNA cytidine N-acetyltransferase activity
Species: Rattus norvegicus
Database: Gene Ontology annotations
Description: Catalysis of the reaction: a cytidine in mRNA + acetyl-CoA + ATP + H2O = ADP + an N(4)-acetylcytidine in mRNA + CoA + H+ + phosphate.
Identifier: GO:0106162
Parent terms: is a N-acetyltransferase activity; is a catalytic activity, acting on a nucleic acid
Aspect: molecular function
Evidence codes: IBA biological aspect of ancestor; IEA electronic annotation; ISO sequence orthology

Genes annotated directly (1):
- Nat10 (N-acetyltransferase 10): enables, IBA; IEA; ISO
